Lymphoma_Staege08_50genes_DownRegulated_HodgkinlymphvNorm
Homo sapiens, GeneSigDB

Figure 1a. Gene set enrichment analysis (GSEA) of Hodgkin's lymphoma (HL)-cell lines and normal tissues of diverse origin (normal body atlas [NBA]). The top 50 up- and downregulated genes are presented. Down-Regulated Genes

Tissue: Lymphoma
Study organism: Human
Platform: affy_U133A
Source paper: PMID 18400362, Figure1b1

Genes (43):
- GAS6 (growth arrest specific 6)
- GFOD3P (Gfo/Idh/MocA-like oxidoreductase domain containing 3, pseudogene)
- ZNF44 (zinc finger protein 44)
- COL8A2 (collagen type VIII alpha 2 chain)
- NPAP1 (nuclear pore associated protein 1)
- ITM2B (integral membrane protein 2B)
- ADAP2 (ArfGAP with dual PH domains 2)
- LHFPL2 (LHFPL tetraspan subfamily member 2)
- UBR2 (ubiquitin protein ligase E3 component n-recognin 2)
- CERS6 (ceramide synthase 6)
- SEMA5A (semaphorin 5A)
- OR7E24 (olfactory receptor family 7 subfamily E member 24)
- TLE1 (TLE family member 1, transcriptional corepressor)
- CTBP2 (C-terminal binding protein 2)
- ITGB5 (integrin subunit beta 5)
- ZNF665 (zinc finger protein 665)
- GRM6 (glutamate metabotropic receptor 6)
- TSC22D1 (TSC22 domain family member 1)
- TJP1 (tight junction protein 1)
- MTAP (methylthioadenosine phosphorylase)
- AC022532.1
- FZD4 (frizzled class receptor 4)
- MAGEB3 (MAGE family member B3)
- AMOTL2 (angiomotin like 2)
- RAB32 (RAB32, member RAS oncogene family)
- ZNF701 (zinc finger protein 701)
- TRBV21-1 (T cell receptor beta variable 21-1 (pseudogene))
- CHFR (checkpoint with forkhead and ring finger domains)
- TMT1A (thiol methyltransferase 1A)
- NENF (neudesin neurotrophic factor)
- BMP6 (bone morphogenetic protein 6)
- IGFBP7 (insulin like growth factor binding protein 7)
- ALMS1 (ALMS1 centrosome and basal body associated protein)
- LAPTM4B (lysosomal protein transmembrane 4 beta)
- KCNJ3 (potassium inwardly rectifying channel subfamily J member 3)
- PRPH2 (peripherin 2)
- ICOSLG (inducible T cell costimulator ligand)
- FKBP9P1 (FKBP prolyl isomerase 9 pseudogene 1)
- TAS2R4 (taste 2 receptor member 4)
- RUNX1T1 (RUNX1 partner transcriptional co-repressor 1)
- DOCK1 (dedicator of cytokinesis 1)
- G6PC2 (glucose-6-phosphatase catalytic subunit 2)
- RGSL1 (regulator of G protein signaling like 1)
